Organism: Rattus norvegicus
Source: miEAA, miRBase Seed family mature

microRNAs (1):
rno-miR-187-3p

microRNA set: CGUGUCU
